Organism: Homo sapiens
Source: Human Phenotype Ontology gene annotations (part 1 of 2)

Genes with this phenotype in their diseases (545):
- AARS1 (alanyl-tRNA synthetase 1): Non-specific early-onset epileptic encephalopathy (ORPHA:442835, occasional)
- ABAT (4-aminobutyrate aminotransferase): GABA aminotransaminase deficiency (OMIM:613163, 1/2)
- ABCA5: gingival fibromatosis-hypertrichosis syndrome (OMIM:135400, occasional)
- ACSL4: Alport syndrome-intellectual disability-midface hypoplasia-elliptocytosis syndrome (ORPHA:86818, very frequent)
- ACTB: Baraitser-Winter cerebrofrontofacial syndrome (ORPHA:2995, very frequent)
- ACTG1: Baraitser-Winter cerebrofrontofacial syndrome (ORPHA:2995, very frequent)
- ACTL6B: Non-specific early-onset epileptic encephalopathy (ORPHA:442835, occasional)
- ADAMTS2: Dermatosparaxis Ehlers-Danlos syndrome (ORPHA:1901, occasional); Ehlers-Danlos syndrome, dermatosparaxis type (OMIM:225410, 4/5)
- ADAMTSL2: Dermatosparaxis Ehlers-Danlos syndrome (ORPHA:1901, occasional)
- ADNP: ADNP-related multiple congenital anomalies - intellectual disability - autism spectrum disorder (OMIM:615873, 23/70)
- AFF4: Cognitive impairment-coarse facies-heart defects-obesity-pulmonary involvement-short stature-skeletal dysplasia syndrome (ORPHA:444077, occasional)
- AFG2B: neurodevelopmental disorder with hearing loss and spasticity (OMIM:619616, 2/25)
- AGO1: neurodevelopmental disorder with language delay and behavioral abnormalities, with or without seizures (OMIM:620292, 1/1)
- AHDC1: AHDC1-related intellectual disability-obstructive sleep apnea-mild dysmorphism syndrome (ORPHA:412069, occasional); AHDC1-related intellectual disability - obstructive sleep apnea - mild dysmorphism syndrome (OMIM:615829, 4/39)
- AKT1: Proteus syndrome (ORPHA:744, occasional); Proteus syndrome (OMIM:176920)
- ALDH1A2: diaphragmatic hernia 4, with cardiovascular defects (OMIM:620025, 1/3)
- ALDH6A1: methylmalonate semialdehyde dehydrogenase deficiency (OMIM:614105)
- ALG2: ALG2-CDG (ORPHA:79326, frequent)
- AMMECR1: midface hypoplasia, hearing impairment, elliptocytosis, and nephrocalcinosis (OMIM:300990, 2/2); Alport syndrome-intellectual disability-midface hypoplasia-elliptocytosis syndrome (ORPHA:86818, very frequent)
- AMOTL1: craniofaciocardiohepatic syndrome (OMIM:621192, 1/1)
- AMPD2: pontocerebellar hypoplasia type 9 (OMIM:615809)
- ANKRD11: KBG syndrome (OMIM:148050, 1/7)
- AP3B2: Non-specific early-onset epileptic encephalopathy (ORPHA:442835, occasional)
- AP4E1: hereditary spastic paraplegia 51 (OMIM:613744)
- APC: 5q22 microdeletion syndrome (ORPHA:261584, frequent); Cenani-Lenz syndrome (ORPHA:3258, frequent)
- APC2: Sotos syndrome (ORPHA:821, frequent)
- ARCN1: short stature, rhizomelic, with microcephaly, micrognathia, and developmental delay (OMIM:617164, 1/4)
- ARHGEF2: neurodevelopmental disorder with midbrain and hindbrain malformations (OMIM:617523, 1/2)
- ARID1B: 6q25.2q25.3 microdeletion syndrome (ORPHA:251056, frequent); Coffin-Siris syndrome 1 (OMIM:135900, 4/9)
- ARID2: Coffin-Siris syndrome 6 (OMIM:617808, 4/4)
- ARL6: Bardet-Biedl syndrome (ORPHA:110, occasional)
- ARVCF: 22q11.2 deletion syndrome (ORPHA:567, occasional)
- ASPH (aspartate beta-hydroxylase): facial dysmorphism-lens dislocation-anterior segment abnormalities-spontaneous filtering blebs syndrome (OMIM:601552, 13/13)
- ASXL3: Bainbridge-Ropers syndrome (OMIM:615485, 8/15); Bainbridge-Ropers syndrome (ORPHA:352577, occasional)
- ATP1A2: Non-specific early-onset epileptic encephalopathy (ORPHA:442835, occasional)
- ATP1A3 (ATPase Na+/K+ transporting subunit alpha 3): Non-specific early-onset epileptic encephalopathy (ORPHA:442835, occasional)
- ATP6V0A2: Wrinkly skin syndrome (ORPHA:2834, very frequent); wrinkly skin syndrome (OMIM:278250); autosomal recessive cutis laxa type 2A (OMIM:219200); 1 more
- ATP6V1A: Non-specific early-onset epileptic encephalopathy (ORPHA:442835, occasional); Autosomal recessive cutis laxa type 2, classic type (ORPHA:357074, very frequent); autosomal recessive cutis laxa type 2D (OMIM:617403, 1/3)
- ATP6V1B2 (ATPase H+ transporting V1 subunit B2): Zimmermann-Laband syndrome (ORPHA:3473, occasional)
- ATP6V1E1: Autosomal recessive cutis laxa type 2, classic type (ORPHA:357074, very frequent)
- ATP7A: Occipital horn syndrome (ORPHA:198, occasional)
- ATR: Seckel syndrome (ORPHA:808, frequent); Seckel syndrome 1 (OMIM:210600)
- ATRIP (ATR interacting protein): Seckel syndrome (ORPHA:808, frequent)
- AUTS2: autism spectrum disorder due to AUTS2 deficiency (OMIM:615834, 1/2)
- B3GAT3: Larsen-like syndrome, B3GAT3 type (OMIM:245600, 7/10)
- BAP1: Kury-Isidor syndrome (OMIM:619762, 1/11)
- BBIP1: Bardet-Biedl syndrome (ORPHA:110, occasional)
- BBS1: Bardet-Biedl syndrome (ORPHA:110, occasional)
- BBS10: Bardet-Biedl syndrome (ORPHA:110, occasional)
- BBS12: Bardet-Biedl syndrome (ORPHA:110, occasional)
- BBS2 (Bardet-Biedl syndrome 2): Bardet-Biedl syndrome (ORPHA:110, occasional); Bardet-Biedl syndrome 2 (OMIM:615981, 1/4)
- BBS4: Bardet-Biedl syndrome (ORPHA:110, occasional)
- BBS5: Bardet-Biedl syndrome (ORPHA:110, occasional)
- BBS7: Bardet-Biedl syndrome (ORPHA:110, occasional)
- BBS9: Bardet-Biedl syndrome (ORPHA:110, occasional)
- BCL11A: Dias-Logan syndrome (OMIM:617101, 4/8); 2p15p16.1 microdeletion syndrome (ORPHA:261349, very frequent)
- BCORL1: Shukla-Vernon syndrome (OMIM:301029, 2/5)
- BGN: Meester-Loeys syndrome (OMIM:300989, 6/7)
- BICRA: Coffin-Siris syndrome 12 (OMIM:619325, 5/12)
- BMP2: 20p12.3 microdeletion syndrome (ORPHA:261295, frequent); short stature, facial dysmorphism, and skeletal anomalies with or without cardiac anomalies 1 (OMIM:617877, 3/12)
- BMPR1A: Juvenile polyposis of infancy (ORPHA:79076, occasional)
- BORCS8 (BLOC-1 related complex subunit 8): neurodegeneration, infantile-onset, with optic atrophy and brain abnormalities (OMIM:620987, 1/5)
- BPTF: 17q24.2 microdeletion syndrome (ORPHA:529962, frequent)
- BRAF: LEOPARD syndrome 3 (OMIM:613707, 1/1); Noonan syndrome 7 (OMIM:613706, 3/5); Noonan syndrome (ORPHA:648, very frequent); 3 more
- BRD4: Cornelia de Lange syndrome 6 (OMIM:620568, 3/9)
- BUB1: Mosaic variegated aneuploidy syndrome (ORPHA:1052, occasional)
- BUB1B: Mosaic variegated aneuploidy syndrome (ORPHA:1052, occasional)
- BUB3: Mosaic variegated aneuploidy syndrome (ORPHA:1052, occasional)
- C12orf57: temtamy syndrome (OMIM:218340)
- CACNA1A: Non-specific early-onset epileptic encephalopathy (ORPHA:442835, occasional)
- CACNA1B: Non-specific early-onset epileptic encephalopathy (ORPHA:442835, occasional)
- CACNA2D1: Non-specific early-onset epileptic encephalopathy (ORPHA:442835, occasional)
- CAMK2A (calcium/calmodulin dependent protein kinase II alpha): intellectual developmental disorder, autosomal dominant 53 (OMIM:617798, 2/14)
- CAMTA1: cerebellar dysfunction with variable cognitive and behavioral abnormalities (OMIM:614756, 1/3)
- CASK (calcium/calmodulin dependent serine protein kinase): syndromic X-linked intellectual disability Najm type (OMIM:300749, 1/5)
- CBL: Noonan syndrome (ORPHA:648, very frequent); CBL-related disorder (OMIM:613563)
- CCDC22: 3C syndrome (ORPHA:7, frequent)
- CDC42: Takenouchi-Kosaki syndrome (OMIM:616737); Takenouchi-Kosaki syndrome (ORPHA:487796, occasional)
- CDC42BPB: Chilton-Okur-Chung neurodevelopmental syndrome (OMIM:619841, 2/14)
- CDH11: Elsahy-Waters syndrome (OMIM:211380); Branchioskeletogenital syndrome (ORPHA:1299, frequent)
- CDH2: agenesis of corpus callosum, cardiac, ocular, and genital syndrome (OMIM:618929, 4/9)
- CDK10: Al Kaissi syndrome (OMIM:617694, 4/9)
- CDK19: Non-specific early-onset epileptic encephalopathy (ORPHA:442835, occasional)
- CELF2: Non-specific early-onset epileptic encephalopathy (ORPHA:442835, occasional)
- CENPE: Seckel syndrome (ORPHA:808, frequent)
- CENPT: short stature and microcephaly with genital anomalies (OMIM:618702, 2/2)
- CEP152: Seckel syndrome 5 (OMIM:613823, 6/8); Seckel syndrome (ORPHA:808, frequent)
- CEP19: Bardet-Biedl syndrome (ORPHA:110, occasional)
- CEP290: Bardet-Biedl syndrome (ORPHA:110, occasional)
- CEP295: Seckel syndrome 11 (OMIM:620767, 1/4); Seckel syndrome (ORPHA:808, frequent)
- CEP57: Mosaic variegated aneuploidy syndrome (ORPHA:1052, occasional); mosaic variegated aneuploidy syndrome 2 (OMIM:614114, 1/1)
- CEP63: Seckel syndrome (ORPHA:808, frequent)
- CFAP418: Bardet-Biedl syndrome (ORPHA:110, occasional)
- CHD1: Pilarowski-Bjornsson syndrome (OMIM:617682, 3/5); Intellectual disability-autism-speech apraxia-craniofacial dysmorphism syndrome (ORPHA:529965, frequent)
- CHD7: CHARGE syndrome (OMIM:214800)
- CHD8: intellectual developmental disorder with autism and macrocephaly (OMIM:615032, 8/15)
- CHRNA7: 15q13.3 microdeletion syndrome (ORPHA:199318, occasional)
- CHRNG: autosomal recessive multiple pterygium syndrome (OMIM:265000, 2/2); Autosomal recessive multiple pterygium syndrome (ORPHA:2990, frequent)
- CHST14: Musculocontractural Ehlers-Danlos syndrome (ORPHA:2953, very frequent); Ehlers-Danlos syndrome, musculocontractural type 1 (OMIM:601776)
- CHST3: Larsen-like syndrome, B3GAT3 type (OMIM:245600, 7/10)
- CIROZ: visceral heterotaxy 14 (OMIM:621080, 1/1)
- CKAP2L: Filippi syndrome (ORPHA:3255, frequent)
- CLCN3: neurodevelopmental disorder with hypotonia and brain abnormalities (OMIM:619512, 3/9)
- CLCN4: intellectual disability, X-linked 49 (OMIM:300114, very rare)
- CLTC: Non-specific early-onset epileptic encephalopathy (ORPHA:442835, occasional)
- CNKSR2: Non-specific early-onset epileptic encephalopathy (ORPHA:442835, occasional)
- CNTNAP2 (contactin associated protein 2): CNTNAP2-related developmental and epileptic encephalopathy (ORPHA:163681, occasional)
- COG1: COG1-congenital disorder of glycosylation (OMIM:611209, 1/2); COG1-CDG (ORPHA:263508, occasional)
- COL11A1 (collagen type XI alpha 1 chain): Fibrochondrogenesis (ORPHA:2021, frequent)
- COL11A2: Fibrochondrogenesis (ORPHA:2021, frequent)
- COL5A1: Multifocal Fibromuscular Dysplasia (OMIM:619329, 2/6)
- COL9A3: Stickler syndrome, type 6 (OMIM:620022, 2/3)
- COLEC10: 3MC syndrome (ORPHA:293843, frequent)
- COLEC11: 3MC syndrome 2 (OMIM:265050); 3MC syndrome (ORPHA:293843, frequent)
- COMT: 22q11.2 deletion syndrome (ORPHA:567, occasional)
- CPAP: Seckel syndrome (ORPHA:808, frequent)
- CPLX1: Wolf-Hirschhorn syndrome (ORPHA:280, very frequent)
- CREBBP: Menke-Hennekam syndrome 1 (OMIM:618332, 3/24); Rubinstein-Taybi syndrome due to CREBBP mutations (OMIM:180849, 8/8); Rubinstein-Taybi syndrome due to CREBBP mutations (ORPHA:353277, very frequent)
- CRTAP: Cole-Carpenter syndrome (ORPHA:2050, occasional)
- CSGALNACT1: skeletal dysplasia, mild, with joint laxity and advanced bone age (OMIM:618870, 2/2)
- CTBP1: Wolf-Hirschhorn syndrome (ORPHA:280, very frequent)
- CTCF (CCCTC-binding factor): CTCF-related neurodevelopmental disorder (OMIM:615502, 3/46)
- CTNND2: Monosomy 5p syndrome (ORPHA:281, frequent)
- CUL4B: X-linked intellectual disability, Cabezas type (ORPHA:85293, very frequent)
- CWC27: metaphyseal chondrodysplasia-retinitis pigmentosa syndrome (OMIM:250410, 8/10); Brachydactyly-short stature-retinitis pigmentosa syndrome (ORPHA:166035, occasional)
- CYFIP2: Non-specific early-onset epileptic encephalopathy (ORPHA:442835, occasional)
- DALRD3: Non-specific early-onset epileptic encephalopathy (ORPHA:442835, occasional)
- DBR1: xerosis and growth failure with immune and pulmonary dysfunction syndrome (OMIM:620510, 1/4)
- DDX59: orofaciodigital syndrome V (OMIM:174300, 1/3)
- DEPDC5: Non-specific early-onset epileptic encephalopathy (ORPHA:442835, occasional)
- DHCR24: desmosterolosis (OMIM:602398, 4/10); Desmosterolosis (ORPHA:35107, occasional)
- DHCR7: Smith-Lemli-Opitz syndrome (ORPHA:818, occasional)
- DHDDS: Non-specific early-onset epileptic encephalopathy (ORPHA:442835, occasional)
- DHODH: postaxial acrofacial dysostosis (OMIM:263750); Postaxial acrofacial dysostosis (ORPHA:246, very frequent)
- DHRS3: craniosynostosis-scoliosis syndrome (OMIM:621499, 1/1)
- DHX30: neurodevelopmental disorder with severe motor impairment and absent language (OMIM:617804, 1/12)
- DMXL2: developmental and epileptic encephalopathy, 81 (OMIM:618663, 6/6)
- DNA2: Seckel syndrome (ORPHA:808, frequent)
- DNAJC21: bone marrow failure syndrome 3 (OMIM:617052)
- DNM1: Non-specific early-onset epileptic encephalopathy (ORPHA:442835, occasional)
- DOCK3: neurodevelopmental disorder with impaired intellectual development, hypotonia, and ataxia (OMIM:618292, 1/2)
- DOK7: fetal akinesia deformation sequence 3 (OMIM:618389)
- DONSON: Meier-Gorlin syndrome 10 (OMIM:621528, 1/1)
- DPF2: Coffin-Siris syndrome 7 (OMIM:618027, 6/7)
- DPH1 (diphthamide biosynthesis 1): Craniofacial dysplasia-short stature-ectodermal anomalies-intellectual disability syndrome (ORPHA:459061, occasional); developmental delay with short stature, dysmorphic facial features, and sparse hair 1 (OMIM:616901, 8/8)
- DPH2: Craniofacial dysplasia-short stature-ectodermal anomalies-intellectual disability syndrome (ORPHA:459061, occasional)
- DPM1: DPM1-CDG (ORPHA:79322, occasional); congenital disorder of glycosylation type 1E (OMIM:608799)
- DPP9: hatipoglu immunodeficiency syndrome (OMIM:620331, 2/4)
- DPYD: Dihydropyrimidine dehydrogenase deficiency (ORPHA:1675, occasional)
- DPYSL5: Ritscher-Schinzel syndrome 4 (OMIM:619435, 1/6); 3C syndrome (ORPHA:7, frequent)
- DSE: Musculocontractural Ehlers-Danlos syndrome (ORPHA:2953, very frequent); Ehlers-Danlos syndrome, musculocontractural type 2 (OMIM:615539, 1/1)
- DVL1: autosomal dominant Robinow syndrome 1 (OMIM:180700, 3/6); Autosomal dominant Robinow syndrome (ORPHA:3107, occasional)
- DVL3 (dishevelled segment polarity protein 3): Autosomal dominant Robinow syndrome (ORPHA:3107, occasional)
- DYNC1H1: cortical dysplasia, complex, with other brain malformations 13 (OMIM:614563, 1/1)
- DYNC2LI1: short-rib thoracic dysplasia 15 with polydactyly (OMIM:617088, 1/2)
- DYRK1A: DYRK1A-related intellectual disability syndrome (OMIM:614104, 1/1)
- EBF3: hypotonia, ataxia, and delayed development syndrome (OMIM:617330, 1/3); Distal deletion 10q syndrome (ORPHA:96148, very rare)
- EBP: X-linked dominant chondrodysplasia punctata (ORPHA:35173, occasional); X-linked chondrodysplasia punctata 2 (OMIM:302960)
- EDEM3: congenital disorder of glycosylation, type 2v (OMIM:619493, 1/12)
- EED: Cohen-Gibson syndrome (OMIM:617561, 1/1)
- EEF1A2: Non-specific early-onset epileptic encephalopathy (ORPHA:442835, occasional); autosomal dominant intellectual developmental disorder 38 (OMIM:616393, 1/2)
- EFEMP1: cutis laxa, autosomal recessive, type 1d (OMIM:620780, 3/3)
- EFEMP2: cutis laxa, autosomal recessive, type 1B (OMIM:614437)
- EFNB1: Craniofrontonasal dysplasia (ORPHA:1520, frequent); craniofrontonasal syndrome (OMIM:304110)
- EFTUD2: mandibulofacial dysostosis-microcephaly syndrome (OMIM:610536)
- EIF5A (eukaryotic translation initiation factor 5A): Faundes-Banka syndrome (OMIM:619376, 1/7)
- EMILIN1: arterial tortuosity-bone fragility syndrome (OMIM:620908, 2/6)
- EP300: Rubinstein-Taybi syndrome due to EP300 haploinsufficiency (ORPHA:353284, very frequent); Rubinstein-Taybi syndrome due to CREBBP mutations (OMIM:180849, 8/8); Rubinstein-Taybi syndrome due to EP300 haploinsufficiency (OMIM:613684, 11/15)
- ESCO2: Roberts-SC phocomelia syndrome (OMIM:268300)
- EZH2: Weaver syndrome (OMIM:277590, 3/3); Weaver syndrome (ORPHA:3447, occasional)
- FAM20C: lethal osteosclerotic bone dysplasia (OMIM:259775)
- FASTKD5: (OMIM:621431, 1/3)
- FBN1: Neonatal Marfan syndrome (ORPHA:284979, frequent); progeroid and marfanoid aspect-lipodystrophy syndrome (OMIM:616914, 1/1); Shprintzen-Goldberg syndrome (ORPHA:2462, very frequent); 1 more
- FBXL4: mitochondrial DNA depletion syndrome 13 (OMIM:615471)
- FBXO11: intellectual developmental disorder with dysmorphic facies and behavioral abnormalities (OMIM:618089, 5/20)
- FBXO28: Non-specific early-onset epileptic encephalopathy (ORPHA:442835, occasional)
- FBXO31: intellectual developmental disorder, autosomal recessive 45 (OMIM:615979, 1/5)
- FEM1B (fem-1 homolog B): neurodevelopmental disorder with behavioral, ear, and skeletal abnormalities (OMIM:621263, 1/5)
- FGD1: Aarskog-Scott syndrome (ORPHA:915, frequent); Aarskog-Scott syndrome, X-linked (OMIM:305400, 7/14)
- FGF12: Non-specific early-onset epileptic encephalopathy (ORPHA:442835, occasional)
- FGF3: deafness with labyrinthine aplasia, microtia, and microdontia (OMIM:610706, 3/4); Deafness with labyrinthine aplasia, microtia, and microdontia (ORPHA:90024, frequent)
- FGFR1 (fibroblast growth factor receptor 1): osteoglophonic dysplasia (OMIM:166250); Pfeiffer syndrome (OMIM:101600); Hartsfield syndrome (ORPHA:2117, very frequent)
- FGFR2: LADD syndrome 1 (OMIM:149730, 1/4); Beare-Stevenson cutis gyrata syndrome (OMIM:123790, 1/1); Apert syndrome (OMIM:101200, 1/2); 3 more
- FGFR3: Muenke syndrome (OMIM:602849, 17/34)
- FHL1: Uruguay faciocardiomusculoskeletal syndrome (OMIM:300280, 2/3)
- FIBP: tall stature-intellectual disability-renal anomalies syndrome (OMIM:617107, 1/1); Tall stature-intellectual disability-renal anomalies syndrome (ORPHA:500095, frequent)
- FILIP1: neuromuscular disorder, congenital, with dysmorphic facies (OMIM:620775, 5/6)
- FLCN: Potocki-Lupski syndrome (OMIM:610883)
- FLI1: Jacobsen syndrome (ORPHA:2308, frequent)
- FLNA: Otopalatodigital syndrome type 1 (ORPHA:90650, very frequent); Otopalatodigital syndrome type 2 (ORPHA:90652, very frequent); otopalatodigital syndrome type 2 (OMIM:304120); 4 more
- FOXG1: Non-specific early-onset epileptic encephalopathy (ORPHA:442835, occasional); FOXG1 syndrome due to 14q12 microdeletion (ORPHA:261144, frequent)
- FOXP1: FOXP1 Syndrome (ORPHA:391372, frequent); intellectual disability-severe speech delay-mild dysmorphism syndrome (OMIM:613670, 1/1)
- FREM1: trigonocephaly 2 (OMIM:614485, 1/2)
- FRYL: Pan-Chung-Bellen syndrome (OMIM:621049, 3/3)
- FZD2: Autosomal dominant Robinow syndrome (ORPHA:3107, occasional)
- FZR1: Non-specific early-onset epileptic encephalopathy (ORPHA:442835, occasional)
- GABBR2: Non-specific early-onset epileptic encephalopathy (ORPHA:442835, occasional)
- GABRA2: Non-specific early-onset epileptic encephalopathy (ORPHA:442835, occasional)
- GABRA5: Non-specific early-onset epileptic encephalopathy (ORPHA:442835, occasional)
- GABRB2: Non-specific early-onset epileptic encephalopathy (ORPHA:442835, occasional)
- GABRG2: Non-specific early-onset epileptic encephalopathy (ORPHA:442835, occasional)
- GAD1: developmental and epileptic encephalopathy 89 (OMIM:619124, 1/11)
- GALNT2: congenital disorder of glycosylation, type iit (OMIM:618885)
- GATA4: 8p23.1 microdeletion syndrome (ORPHA:251071, occasional)
- GINS3: Meier-Gorlin syndrome 9 (OMIM:621512, 2/7)
- GJA1: oculodentodigital dysplasia, autosomal recessive (OMIM:257850)
- GLE1: lethal arthrogryposis-anterior horn cell disease syndrome (OMIM:611890)
- GLI3: Pallister-Hall syndrome (ORPHA:672, frequent); Greig cephalopolysyndactyly syndrome (OMIM:175700, occasional)
- GMNN: Meier-Gorlin syndrome 6 (OMIM:616835, 1/3)
- GNPNAT1: rhizomelic dysplasia, Ain-Naz type (OMIM:619598, 1/6)
- GON4L: Li-Takada-Miyake syndrome (OMIM:621212, 2/3)
- GP1BB: 22q11.2 deletion syndrome (ORPHA:567, occasional)
- GPC3: Simpson-Golabi-Behmel syndrome (ORPHA:373, frequent); Simpson-Golabi-Behmel syndrome type 1 (OMIM:312870, 1/1)
- GPC4: Simpson-Golabi-Behmel syndrome (ORPHA:373, frequent)
- GRIN2D: Non-specific early-onset epileptic encephalopathy (ORPHA:442835, occasional)
- GSC: short stature-auditory canal atresia-mandibular hypoplasia-skeletal anomalies syndrome (OMIM:602471, 1/4)
- GTF3C3: neurodevelopmental disorder with dysmorphic facies, brain anomalies, and seizures (OMIM:621201, 1/12)
- H3-3A: Bryant-Li-Bhoj neurodevelopmental syndrome 1 (OMIM:619720, 6/33)
- H4C5: Tessadori-Van Haaften neurodevelopmental syndrome 3 (OMIM:619950, 1/17)
- H4C9: Tessadori-Van Haaften neurodevelopmental syndrome 4 (OMIM:619951, 1/3)
- HBA1: Alpha-thalassemia-intellectual disability syndrome linked to chromosome 16 (ORPHA:98791, frequent)
- HBA2: Alpha-thalassemia-intellectual disability syndrome linked to chromosome 16 (ORPHA:98791, frequent)
- HCN1: Non-specific early-onset epileptic encephalopathy (ORPHA:442835, occasional)
- HEATR3: Diamond-Blackfan anemia 21 (OMIM:620072, 2/6)
- HECTD4: neurodevelopmental disorder with seizures, spasticity, and complete or partial agenesis of the corpus callosum (OMIM:620250, 1/7)
- HERC1: macrocephaly, dysmorphic facies, and psychomotor retardation (OMIM:617011, 2/2); Megalencephaly-severe kyphoscoliosis-overgrowth syndrome (ORPHA:457359, frequent)
- HIRA: 22q11.2 deletion syndrome (ORPHA:567, occasional)
- HNRNPC: intellectual developmental disorder, autosomal dominant 74 (OMIM:620688, 2/13)
- HNRNPH1 (heterogeneous nuclear ribonucleoprotein H1): neurodevelopmental disorder with craniofacial dysmorphism and skeletal defects (OMIM:620083, 1/1)
- HNRNPK: Au-Kline syndrome (OMIM:616580, 1/2)
- HRAS: Costello syndrome (OMIM:218040)
- HS6ST2: Paganini-Miozzo syndrome (OMIM:301025, 2/2)
- HUWE1: intellectual developmental disorder, X-linked, syndromic, Turner type (OMIM:309590)
- IDH1: Metaphyseal chondromatosis with D-2-hydroxyglutaric aciduria (ORPHA:99646, occasional)
- IFT172: Bardet-Biedl syndrome (ORPHA:110, occasional)
- IFT27: Bardet-Biedl syndrome (ORPHA:110, occasional)
- IFT74: Bardet-Biedl syndrome (ORPHA:110, occasional)
- IGBP1: Corpus callosum agenesis-intellectual disability-coloboma-micrognathia syndrome (ORPHA:52055, very frequent); corpus callosum, agenesis of, with impaired intellectual development, ocular coloboma, and micrognathia (OMIM:300472, 2/2)
- IL11RA: craniosynostosis and dental anomalies (OMIM:614188, 1/2)
- IL6ST: immunodeficiency 94 with autoinflammation and dysmorphic facies (OMIM:619750, 1/1)
- JARID2: developmental delay with variable intellectual disability and dysmorphic facies (OMIM:620098, 2/16)
- JKAMP: neurodevelopmental disorder with seizures and impaired intellectual and language development (OMIM:621533, 1/1)
- JMJD1C: 22q11.2 deletion syndrome (ORPHA:567, occasional)
- KAT5: neurodevelopmental disorder with dysmorphic facies, sleep disturbance, and brain abnormalities (OMIM:619103, 1/3)
- KAT6B (lysine acetyltransferase 6B): genitopatellar syndrome (OMIM:606170)
- KCNA2: Non-specific early-onset epileptic encephalopathy (ORPHA:442835, occasional)
- KCNB1: Non-specific early-onset epileptic encephalopathy (ORPHA:442835, occasional)
- KCNC2: Non-specific early-onset epileptic encephalopathy (ORPHA:442835, occasional)
- KCNE5: Alport syndrome-intellectual disability-midface hypoplasia-elliptocytosis syndrome (ORPHA:86818, very frequent)
- KCNH1: Zimmermann-Laband syndrome (ORPHA:3473, occasional)
- KCNH5: Non-specific early-onset epileptic encephalopathy (ORPHA:442835, occasional)
- KCNMA1: Liang-Wang syndrome (OMIM:618729, 4/5)
- KCNN3: Zimmermann-Laband syndrome (ORPHA:3473, occasional)
- KDM1A: palatal anomalies-widely spaced teeth-facial dysmorphism-developmental delay syndrome (OMIM:616728, 3/3); Palatal anomalies-widely spaced teeth-facial dysmorphism-developmental delay syndrome (ORPHA:477993, frequent)
- KDM2B: neurodevelopmental disorder with congenital cardiac defects and variable renal and ocular abnormalities (OMIM:621474, 1/1)
- KDM5A: El Hayek-Chahrour neurodevelopmental disorder (OMIM:620820, 1/9)
- KDM5B: intellectual developmental disorder, autosomal recessive 65 (OMIM:618109, 1/3)
- KDM6A: Kabuki syndrome 1 (OMIM:147920, 4/4)
- KDM6B: neurodevelopmental disorder with coarse facies and mild distal skeletal abnormalities (OMIM:618505, 2/2)
- KIF11: microcephaly with or without chorioretinopathy, lymphedema, or impaired intellectual development (OMIM:152950)
- KIF15: braddock-carey syndrome 2 (OMIM:619981, 1/1); 21q22.11q22.12 microdeletion syndrome (ORPHA:261323, occasional)
- KIF7 (kinesin family member 7): acrocallosal syndrome (OMIM:200990, frequent)
- KIFBP: Goldberg-Shprintzen syndrome (OMIM:609460)
- KMT2A: Wiedemann-Steiner syndrome (OMIM:605130, 10/12)
- KMT2D: Kabuki syndrome 1 (OMIM:147920, 4/4); choanal atresia-athelia-hypothyroidism-delayed puberty-short stature syndrome (OMIM:620186, 1/9)
- KMT2E: O'Donnell-Luria-Rodan syndrome (OMIM:618512)
- KPTN: macrocephaly-developmental delay syndrome (OMIM:615637); Macrocephaly-developmental delay syndrome (ORPHA:397612, occasional)
- KRAS: Noonan syndrome (ORPHA:648, very frequent); cardiofaciocutaneous syndrome 1 (OMIM:115150, 11/20); Cardiofaciocutaneous syndrome (ORPHA:1340, frequent); 1 more
- KREMEN1: ectodermal dysplasia 13, hair/tooth type (OMIM:617392)
- LDHD (lactate dehydrogenase D): Lactic Aciduria due to D-Lactic Acid (OMIM:245450)
- LETM1: Wolf-Hirschhorn syndrome (ORPHA:280, very frequent)
- LMNA: Restrictive dermopathy (ORPHA:1662, very frequent)
- LRP2 (LDL receptor related protein 2): Donnai-Barrow syndrome (ORPHA:2143, very frequent); Donnai-Barrow syndrome (OMIM:222448, 8/11)
- LRP4: Cenani-Lenz syndrome (ORPHA:3258, frequent); Cenani-Lenz syndactyly syndrome (OMIM:212780, 4/12)
- LTBP1: cutis laxa, autosomal recessive, type 2E (OMIM:619451, 5/8)
- LZTFL1 (leucine zipper transcription factor like 1): Bardet-Biedl syndrome (ORPHA:110, occasional)
- LZTR1: Noonan syndrome 10 (OMIM:616564, 13/16); Noonan syndrome (ORPHA:648, very frequent); Noonan syndrome 2 (OMIM:605275, 13/23)
- MAF (MAF bZIP transcription factor): Aymé-Gripp syndrome (ORPHA:1272, frequent); Ayme-Gripp syndrome (OMIM:601088, occasional)
- MAN1B1: MAN1B1-CDG (ORPHA:397941, frequent); Rafiq syndrome (OMIM:614202, 14/17)
- MAP2K1: cardiofaciocutaneous syndrome 1 (OMIM:115150, 11/20); Cardiofaciocutaneous syndrome (ORPHA:1340, frequent); Noonan syndrome 1 (OMIM:163950, 19/28)
- MAP2K2: Neurofibromatosis-Noonan syndrome (ORPHA:638, very frequent); cardiofaciocutaneous syndrome 1 (OMIM:115150, 11/20); Cardiofaciocutaneous syndrome (ORPHA:1340, frequent)
- MAP3K7: Frontometaphyseal dysplasia (ORPHA:1826, very frequent); frontometaphyseal dysplasia 2 (OMIM:617137, 16/18)

Phenotype: Downslanted palpebral fissures
The palpebral fissure inclination is more than two standard deviations below the mean.
Identifier: HP:0000494
Synonyms: Antimongoloid eye slant; Antimongoloid slant of palpebral fissures; Antimongoloid slanted palpebral fissures; Down slanting palpebral fissures; Down-slanted palpebral fissures; Down-slanting palpebral fissure
Parent terms: is a Slanting of the palpebral fissure
